Organism: Rattus norvegicus
Source: Gene Ontology annotations
Aspect: biological process
Evidence codes: ISO sequence orthology; ISS sequence or structural similarity

Genes annotated directly (2):
- Cyp4f18 (cytochrome P450, family 4, subfamily f, polypeptide 18): involved in, ISO
- Ptgr1 (prostaglandin reductase 1): involved in, ISS; ISO

Further genes annotated to more specific terms (3):
- Alox12 (arachidonate 12-lipoxygenase, 12S type)
- Alox15 (arachidonate 15-lipoxygenase)
- Alox15b (arachidonate 15-lipoxygenase, type B)

GO term: lipoxin A4 metabolic process
The chemical reactions and pathways involving lipoxin A4. Lipoxin A4 is a C20 hydroxy fatty acid having (5S)-, (6R)- and (15S)-hydroxy groups as well as (7E)- (9E)-, (11Z)- and (13E)-double bonds.
Identifier: GO:2001302
Synonyms: lipoxin A4 metabolism; LXA4 metabolic process; LXA4 metabolism
Parent terms: is a long-chain fatty acid metabolic process; is a unsaturated fatty acid metabolic process; is a fatty acid derivative metabolic process
Child terms with annotated genes: lipoxin A4 biosynthetic process (3)
